Organism: Homo sapiens
Source: ChEA3 tissue library, cervix
Content: genes co-expressed with the factor in samples of this tissue

Co-expressed genes (300):
AC073065.3 RP11-422P24.9 DNTTIP2 JMJD6 FBXW10 GMEB1 ISY1 IRAK2 COQ10B CTRC C1orf56 MTRNR2L10 DRC9 THAP2 EFCAB12 IL3RA SAP30BP GNG7 ZNF547 FFAR1 CA14 DNAAF1 ZNF347 GADD45B MSR1
LEKR1 AKR7L MTRNR2L1 NFKB1 RPL3L NCF1 CREM EFHB SLC2A14 THAP1 RP11-465B22.3 DNAJC7 RP11-60C6.8 PLEKHD1 INPP5D RILPL2 MIP PIPOX SLC25A21 TRPM3 IL6 SLA2 SDF2 COX4I1P1 ELOC
RP11-190C22.1 EPGN NUAK2 CFAP74 ZNF394 TBK1 ZBP1 EIF4E PCDHB13 ZNF597 RABGEF1 TMEM190 LLPH DNAJC5B PATL2 C18orf32 RP11-382D8.5 AC019206.1 GLB1L CCSER1 H2BC19P NGDN NIM1K APOC2 COA8
ZFP91-CNTF AOX2P SMU1 MTND1P23 TMEM126A ATP5MJ RP11-244E17.1 MAP3K8 NLRP8 RP11-44F14.1 CLEC12A RAB11FIP4 RP11-346I3.2 CDKAL1 FMC1 TPH2 RIT1 CRHR2 IDNK HMGCL STK33P1 RAB20 ZNF563 SPINK1 COX6CP11
SBK1 PRKY SIGLEC5 DDX43 HLA-F RP13-130D24.1 RSPH9 KLRG1 PHACTR3 BNIPL SELENOH CCDC38 MOCS3 TNFRSF9 LCMT2 TTLL9 RFTN2 RP11-49K24.6 CLIC2 RPS15AP11 NDUFC1 AC083855.5 CSTF1 PRKCE SEC61G
KLF10 MECOM AC078974.2 RP11-1149M3.2 PPIAP17 CHI3L2 TNFAIP6 CELA2A RP11-57G10.1 TFEC NTRK1 RP11-361M10.4 SYF2 SCNM1 TTC21A MTND2P12 TIMM10B MYCBPAP APOLD1 SYS1 EIF1AXP1 MBP MTRNR2L3 HIGD1AP5 RP11-184C23.4
RP11-408I18.9 CEP135 NOA1 VAV1 SLC25A39P2 SRP19 C12orf57 TLL2 RP11-849F2.7 RNMT DUSP4 C9orf85 LILRA2 RPS29 GSTO2 KIAA2012 AC243756.1 ZNF660 SLC25A53 LPXN AC016739.2 KCNJ5 ERVW-2 RBM22P2 AC069542.1
MAD2L1BP ASB18 SDE2 CCDC152 PROZ KRABD2 OTOA CABLES2 TRPS1 SRFBP1 OR7E18P ANAPC15 RP11-534P19.1 RPL21P121 RP11-139K1.2 RP1L1 ZNF665 COX6C C3orf70 KLHL6 FUT2BP EYA3 AC105339.1 CAMK4 COX17
RP11-106M7.4 MTRNR2L12 NR1I3 RPS2P6 ZPR1 OR7E23P APOC1 RPL34 AC090498.1 SMIM7 TEC MED7 RP11-12A2.1 HIF1AP1 RP11-478H13.4 TMPRSS12 RP11-314A20.1 CSRP3 TUBD1 MCCD1 MIMS1 SYAP1 HSPE1P12 GLA RP11-310N16.1
MRPS18C SNIP1 OR11Q1P NDUFA2 SHLD3 SCN3B ADAMDEC1 MTRNR2L11 IZUMO1 LEAP2 RP11-461G12.2 ETFDH CASP4 FRMPD1 KLF3P2 KMO RP11-215G15.4 RP11-760D2.12 RPS11P5 SLC9A4 SEMA4D EIF1B TRIM73 MRPL53 LAMTOR3
CCR7 UNC45B MRPS23 SYNPO2L IFNA14 AC010287.1 FBXO48 HYPK LYSET KRT8P42 ZNF350 AC092066.6 AKR1B1P6 ARHGAP30 TPRKBP1 FAM120AOS MVB12A RP11-294L11.1 FCER1G TTC7B RP11-119F7.3 AC073072.6 C1orf54 FCAR IL2RG
SSBP1 METTL25 LDLRAD4 GNAT1 CYP2C58P CLEC4D OR11M1P CTB-134H23.2 CCL22 TRAF3 RPL10AP6 OR7D2 L1TD1 SLAMF7 ZNF706 CHURC1-FNTB RPL21P1 SNAPC5 CCL5 ZNF844 PRR13P4 ARC FOXC2 ZFAND2A RP11-248E9.7

Transcription factor: ZNF143 (zinc finger protein 143)
